microRNA set: NONHSAG048942
Species: Homo sapiens
Database: miEAA, NPInter mature

microRNAs (22):
hsa-miR-500b-5p, hsa-miR-6088, hsa-miR-379-3p, hsa-miR-324-3p, hsa-miR-138-2-3p, hsa-miR-181b-3p, hsa-miR-362-5p, hsa-miR-7-2-3p, hsa-miR-425-5p, hsa-miR-4262, hsa-miR-204-3p, hsa-miR-340-5p, hsa-miR-132-3p, hsa-miR-874-3p, hsa-miR-877-3p, hsa-miR-3118, hsa-miR-543, hsa-miR-4770, hsa-miR-143-3p, hsa-miR-211-3p, hsa-miR-335-3p, hsa-miR-205-5p
